Organism: Homo sapiens
Source: GenCC gene-disease validity submissions

Genes (1):
- PGAP2 (post-GPI attachment to proteins 2): strong (autosomal recessive, Labcorp Genetics (formerly Invitae)) PMID:107271 PMID:125240; definitive (autosomal recessive, G2P); strong (autosomal recessive, PanelApp Australia) PMID:23561846 PMID:23561847

Disease: hyperphosphatasia with impaired intellectual development syndrome 3
Identifier: MONDO:0013628
